# Arf6 signaling events

Organism: Mus musculus
Source: NCI-Nature Pathway Interaction Database, Enrichment Map gene sets
Note: members projected from human orthologs

Genes (34):
Acap1, Acap2, Adap1, Adrb2, Agtr1a, Arap2, Arf6, Arrb1, Arrb2, Cyth2, Cyth3, Efna1, Egf, Egfr, Epha2, Fbxo8, Git1, Gna11, Gna14, Gna15, Gnaq, Gulp1, Hgf, Ipcef1, Iqsec1,
Itga2b, Itgb3, Kif13b, Lhcgr, Met, Nck1, Pxn, Src, Tshr
